Organism: Sus scrofa
Source: Gene Ontology annotations
Aspect: biological process
Evidence codes: IEA electronic annotation

Genes annotated directly (1):
- IL17F (interleukin 17F): involved in, IEA

GO term: positive regulation of lymphotoxin A production
Any process that activates or increases the frequency, rate, or extent of lymphotoxin A production.
Identifier: GO:0032761
Synonyms: positive regulation of LTA production; positive regulation of lymphotoxin-alpha production; positive regulation of TNF-beta production; positive regulation of tumor necrosis factor-beta production; up regulation of lymphotoxin A production; up-regulation of lymphotoxin A production
Parent terms: is a regulation of lymphotoxin A production; is a positive regulation of protein metabolic process; is a positive regulation of tumor necrosis factor superfamily cytokine production
Regulates: positively regulates lymphotoxin A production
